GO term: uterus development
Species: Gallus gallus
Database: Gene Ontology annotations
Description: The reproductive developmental process whose specific outcome is the progression of the uterus over time, from its formation to the mature structure.
Identifier: GO:0060065
Parent terms: is a animal organ development; is a reproductive structure development
Aspect: biological process
Evidence codes: ISS sequence or structural similarity

Genes annotated directly (1):
- GATA3 (GATA binding protein 3): involved in, ISS
